GO term: CAMKK-AMPK signaling cascade
Species: Aspergillus nidulans FGSC A4
Database: Gene Ontology annotations
Description: The series of molecular signals in which calmodulin-dependent protein kinase activity enabled by a CAMKK directly activates an AMPK. The cascade begins with calmodulin binding calcium which in turn binds CAMKK enabling its calmodulin-dependent protein kinase activity. The cascade ends with AMP-activated protein kinase activity.
Identifier: GO:0061762
Parent terms: is a calcium-mediated signaling
Aspect: biological process
Evidence codes: IEA electronic annotation

Genes annotated directly (1):
- ANIA_07695 (serine/threonine-protein kinase): involved in, IEA
